Organism: Homo sapiens
Source: Alliance of Genome Resources disease annotations
Evidence codes: IAGP association of genotype and phenotype

Associated genes (1):
- ZAP70 (zeta chain of T cell receptor associated protein kinase 70): implicated, IAGP

Disease: infantile onset multisystem autoimmune disease 2
An infantile onset multisystem autoimmune disease that has material basis in compound heterozygous mutation in the ZAP70 gene on chromosome 2q12.
Identifier: DOID:0061161
Synonyms: ADMIO2
Parent terms: is a autosomal recessive disease; is a infantile onset multisystem autoimmune disease
